Organism: Mus musculus (genes given as human orthologs)
Source: Harmonizome dataset MPO Gene-Phenotype Associations
Set type: phenotype
Association: gene-phenotype associations from phenotyping studies of knockout mice
Measurement: association by various assays depending on phenotype

Genes (22):
SLC2A10, ELN, MUS81, EMILIN1, FBN1, COL3A1, DES, LOX, CSF2, ACTA2, MGP, TGFBR2, FBLN5, ACADM, IDUA, CTSA, ATP7A, COL1A1, TGFBR1, EFEMP2, TIMP3, POLDIP2

Gene set: abnormal blood vessel elastic tissue morphology
any structural anomaly of the tissue that is found in the tunica media of the vessels wall and allows vessels to stretch (Mammalian Phenotype Ontology, MP_0006083)
Link: http://www.informatics.jax.org/searches/Phat.cgi?id=MP:0006083
